Transcription factor: NFATC1 (nuclear factor of activated T cells 1)
Species: Homo sapiens
Database: ChEA3 tissue library, other lower GI
Content: genes co-expressed with the factor in samples of this tissue

Co-expressed genes (300):
HAS1, EGR3, FGF16, EGR2, CMA1, NR4A3, RTP5, CCN1, CTSG, MAS1LP1, KLF2, EBF2, RTL3, RPL6P5, HSPB8, GALR2, BOC, TNXB, WNT9A, NTM, PLXNB3, RP11-438L7.3, DPT, TPSAB1, LMNA,
RNF122, C11orf96, CSF1, PI16, MMP23A, CXCL2, HDC, GAS7, MAP3K14, NTSR1, PLEKHG4, GPR17, RBPMS2, OR2B11, ITIH5, ITPKB, TDRD10, FOSL1, KDM6B, SLC8A2, NR4A1, HES4, RP11-64B16.2, PDLIM3, CNGA3,
EMP1, RCAN1, HMCN2, JDP2, PLIN4, PCP4L1, PTGIS, MMP23B, IQCJ-SCHIP1, KCNA1, PRIMA1, SMYD1, TPPP, CCN2, ADCYAP1, PER1, KCNQ4, AC234582.2, TNFAIP6, GEM, CSRNP1, BHLHE40, DNAJB5, AOC3, ATF3,
HSPB1P1, CRY2, ACKR3, AC255361.1, SPEM2, COL6A2, ADAMTS16, MFAP5, C1QTNF3, SACK1D, RHOB, DPYSL3, SOD3, TNXA, THBS4, CAVIN1, COL8A2, TSPAN18, HOXC8, TRIB1, CCDC80, RP11-402P6.13, TAGLN, ICAM1, MAS1L,
PODN, MMP19, SPRR2F, DUSP8, CSRP1, POSTN, CH507-42P11.8, SGCE, NIPAL4, NPTX1, BDKRB1, MAP3K8, SERPINE1, MEOX1, LIMS2, CACNA1C, MIDEAS, FGFR1, IL4R, ANGPTL2, CDH23, ASB2, HMX1, HDAC4, JUND,
ELN, PKD1P1, PSD, COL5A3, IRF2BPL, FOSB, SPEG, PDGFB, CHRM2, CEBPD, CCL2, NPAS4, CCDC69, NGFR, KLHL29, ITGA7, CCL4L2, TP53INP2, MCAM, METRNL, MAPK4, DES, CASQ2, MYH11, NFKBIA,
MYL9, CNN1, AC010492.4, TNFRSF12A, DUSP1, GALNT16, ATP1A2, TNS1, TSPAN2, LAMB2, TNFAIP3, PIM1, CPA3, RPL7P55, MAFK, GRIN2D, SOCS3, NCS1, CACNA1H, SRF, MAP7D1, CPXM2, TAMALIN, LOXL1, MEF2D,
C7, MRGPRD, SIGLEC1, SMPX, MN1, TMEM278, MAFF, STK40, GIPC3, MYADM, AMOTL2, PGM5, RP11-309L24.6, NIBAN1, NRROS, FILIP1L, HOXC6, LRRN2, CBARP, MSRB3, CSPG4, GOLGA6L11P, NPIPA3, EHBP1L1, CD34,
NFKBID, WNT10B, PLEKHO2, CEBPB, CLEC2L, KCNH2, CAMK1D, DMPK, SLC29A1, HNRNPA1P63, ZBTB47, TUBB6, DCLK1, IRGC, ADAMTS14, PLN, DUSP26, IGSF9B, SLIT2, SKI, CXCL3, PDZRN4, MIDN, SVIL, CDON,
MIB2, TUBB2A, RIN3, RP11-402P6.12, NRP2, TPM2, ABL1, PKD1P6, HBEGF, HTRA3, DAAM2, ZFP36, PDLIM7, JCAD, PIEZO1, NFASC, HEG1, HSPG2, PKD1, USP9YP2, SMTN, PTGS2, THBS3, COL6A1, COL5A1,
JAM3, CTHRC1, NFKB2, ZNF331, TLNRD1, CCDC9B, RP11-96J15.1, FHL1, ITPRIP, PTGFRN, PCSK7, PIM3, RP11-958N24.2, PDGFRL, PXDC1, PDE1B, ITPKC, RGMA, SRPX, PPP1R12C, POPDC2, PTGES3L-AARSD1, CTB-158E9.2, DUSP5, LTBP3,
SPSB1, PPIAP1, CES5A, JUNB, KLF10, SERPINE2, COL18A1, WWC3, COL16A1, ACTG2, TMIE, FZD7, SPARC, WBP1L, RP11-761N21.2, BGN, LILRB5, CBX7, JPH2, TPM1, SLITRK3, SFRP2, TEAD3, SLC12A4, RNF112
